Leber congenital amaurosis 9
Rattus norvegicus, Alliance of Genome Resources disease annotations

A Leber congenital amaurosis that has material basis in mutation in the NMNAT1 gene on chromosome 1p36.

Identifier: DOID:0110005
Synonyms: amaurosis congenita of Leber, type 9; LCA9; Leber congenital amaurosis, type 9
Parent terms: is a autosomal recessive disease; is a Leber congenital amaurosis
Evidence codes: IEA electronic annotation

Associated genes (1):
- Nmnat1 (nicotinamide nucleotide adenylyltransferase 1): implicated via orthology, IEA based on NMNAT1 (Hsa), Nmnat1 (Mmu)
